Organism: Drosophila melanogaster
Source: FlyBase phenotype annotations (phenotypic class, or the anatomical structure affected)
Aspect: phenotypic class

Genes whose perturbation gives this phenotype (1):
- 2mit (2mit): 2mit<c03963> (adult stage) PMID:33011181

Further genes annotated to more specific terms (3):
- brp (bruchpilot)
- CG1640 (uncharacterized protein)
- CG42795 (uncharacterized protein)

Phenotype: abnormal medium-term memory
Phenotype that is any abnormality in medium-term memory (GO:0072375). 'medium-term memory' is defined as: 'The memory process that deals with the storage, retrieval and modification of information received at a time ago that is intermediate between that of short and long term memory (30min - 7hrs in Drosophila melanogaster).'
Identifier: FBcv:0007502
Parent terms: is a abnormal memory
Child terms with annotated genes: decreased efficacy of medium-term memory (3)
